Eye Neoplasms
Rattus norvegicus, Rat Genome Database disease ontology annotations

Tumors or cancer of the EYE.

Identifier: DOID:9004059
Synonyms: eye neoplasm; neoplasm of eye; neoplasm of eye proper; ocular tumor
Parent terms: is a eye disease; is a Neoplasms by Site
Child terms with annotated genes: eyelid benign neoplasm (2); ocular cancer (819); Ocular Paraneoplastic Syndromes (1); Retinal Neoplasms (22); Uveal Neoplasms (797); Conjunctival Neoplasms (2)
Further genes annotated only to more specific terms: 822
Evidence codes: ISO sequence orthology

Genes annotated directly (4):
- Acvr1 (activin A receptor type 1): ISO PMID:21504908
- Ccl2 (C-C motif chemokine ligand 2): ISO PMID:18958307
- Kdr (kinase insert domain receptor): ISO from CTD PMID:35917945
- Tp53 (tumor protein p53): ISO PMID:21504908
